developmental and epileptic encephalopathy 92
Danio rerio, Alliance of Genome Resources disease annotations

A developmental and epileptic encephalopathy characterized by onset of seizures in infancy or early childhood, global developmental delay and variable intellectual disability that has material basis in heterozygous mutation in the GABRB2 gene on chromosome 5q34.

Identifier: DOID:0080471
Synonyms: DEE92; IECEE2; infantile or early childhood epileptic encephalopathy 2
Parent terms: is a autosomal dominant disease; is a developmental and epileptic encephalopathy
Evidence codes: IEA electronic annotation

Associated genes (2):
- gabrb2a (gamma-aminobutyric acid type A receptor subunit beta2a): implicated via orthology, IEA based on GABRB2 (Hsa)
- gabrb2b (gamma-aminobutyric acid type A receptor subunit beta2b): implicated via orthology, IEA based on GABRB2 (Hsa)
